Organism: Homo sapiens
Source: Enrichr library NCI-60 Cancer Cell Lines
Set type: genes highly expressed in a cancer cell line relative to other lines
Resource: http://biogps.org/downloads/

Genes (216):
ABCD1, ABCF3, ABHD6, ADGRG1, AKAP9, AMPD2, ANKS1A, APOD, ARHGEF11, ARIH2, ARMCX5, ARPC1B, ASB9, ATOX1, ATP1B3, ATP6V1B2, ATRN, BCAP31, BECN1, BMX, BRCA1, C22orf46P, CA8, CAPN3, CCDC134,
CCDC47, CCN3, CCT6A, CDC37, CDK2, CENPM, CITED1, CNP, COL11A2, COL9A3, COMT, CSF2RA, CSNK1E, CSTF2T, CTTN, CYB561D2, DAG1, DESI1, DUSP4, DZANK1, EEA1, EGLN1, EIF2AK1, EIF4G1, EP300,
ERBB3, ETV4, EXTL1, FADD, FAM222B, FAM86B1, FBXW11, FCGR2A, FGF13, FLJ42627, G6PC3, GAL3ST4, GAR1, GBA3, GGA3, GJB1, GLUD2, GORASP1, GOSR2, GRN, GYG2, HCG4, HMGXB3, HSPA2, HSPA4,
HSPA6, IDS, IFI35, IGSF3, INPP5F, ITGB3, JADE2, KANK1, KAT2B, KATNIP, KCNN2, KHDRBS3, KIN, LAMP2, LAMTOR5, LITAF, LOC100127972, LONP2, LUZP4, LYPLA2, MAGEA3, MAGEA6, MAGEA8, MAGEB1, MAGEC1,
MAGEC2, MAN1A2, MAP2K2, MAP2K3, MAU2, MCC, MELTF, METTL13, MFSD12, MLXIP, MTMR14, MXI1, NAA11, NAGA, NCDN, NCLN, NDUFA6, NGFR, NLGN1, NLK, NOTCH2, NPL, NUDT4, NXF2, OGFR,
PAPSS1, PCLO, PCMT1, PFDN6, PFKFB4, PHACTR1, PICK1, PIK3R3, PLA2G6, PLP1, PLXND1, PMEL, PMM1, POLDIP3, POLR2F, PPFIA1, PPP2R2B, PPY, PRRC2C, PSAP, PSME3, RAB7A, RAD54L2, RANBP10, RANGAP1,
RBX1, RCHY1, RLBP1, RMND5B, RNF31, ROPN1B, RPL39L, RPP14, RPS6KA5, RRP12, RTP4, RXYLT1, S100A1, S100B, SAGE1, SCARB1, SDC3, SEMA6A, SERPINE2, SFT2D2, SH3BP5, SLAMF7, SLC20A1, SLC25A17, SLC25A38,
SLC25A44, SLC6A8, SLC9A6, SNU13, SORT1, SOX10, SOX13, SPAG9, SPCS1, SRM, SSX1, SSX3, SSX5, ST13, ST3GAL4, ST3GAL6, STK10, TAP2, TCOF1, TEX2, TMA7, TMEM164, TMEM255A, TNPO2, TOB2,
TRAIP, TRIM3, TRIM33, TRIM48, TYW2, UBP1, VDAC1, WDR3, WDR46, WDR55, XAB2, XPNPEP3, XRCC6, XYLB, ZC3H7B, ZNF668

Gene list: SKMEL2
